# postsynaptic early endosome

Organism: Bos taurus
Source: Gene Ontology annotations
Aspect: cellular component
Evidence codes: IEA electronic annotation

An early endosome of the postsynapse. It acts as the major sorting station on the endocytic pathway, targeting neurotransmitter receptors for degregation or recycling.

Genes annotated directly (1):
- EEA1 (early endosome antigen 1): is active in, IEA

Identifier: GO:0098842
Parent terms: is a early endosome; is a postsynaptic endosome
